# tRNA-guanine transglycosylase complex

Organism: Bos taurus
Source: Gene Ontology annotations
Aspect: cellular component
Evidence codes: IEA electronic annotation

A protein complex that catalyzes the base-exchange of a guanine residue with queuine at the wobble position of the anticodon of tRNAs. The eukaryotic tRNA-guanine transglycosylase exists as a heterodimer of a catalytic subunit (QTRT1 in humans) and an accessory subunit (QTRT2 in humans), whereas the bacterial enzyme is homodimeric.

Genes annotated directly (1):
- QTRT1 (queuine tRNA-ribosyltransferase catalytic subunit 1): part of, IEA

Identifier: GO:0120507
Synonyms: queuine tRNA-ribosyltransferase complex; TGT
Parent terms: is a transferase complex
